Organism: Homo sapiens
Source: Harmonizome dataset GWASdb SNP-Phenotype Associations
Set type: phenotype
Association: gene-phenotype associations by manual GWAS curation
Measurement: genetic association by data aggregation from genome-wide association and other genetic association studies

Genes (17):
- GPR176 (G protein-coupled receptor 176)
- AGBL3 (AGBL carboxypeptidase 3)
- CAMK4 (calcium/calmodulin dependent protein kinase IV)
- CYP27C1 (cytochrome P450 family 27 subfamily C member 1)
- SEMA3C (semaphorin 3C)
- SCAPER (S-phase cyclin A associated protein in the ER)
- ARHGAP24 (Rho GTPase activating protein 24)
- LTA4H (leukotriene A4 hydrolase)
- NKAIN2 (sodium/potassium transporting ATPase interacting 2)
- OSBPL3 (oxysterol binding protein like 3)
- EBF1 (EBF transcription factor 1)
- IRS1 (insulin receptor substrate 1)
- PBX1 (PBX homeobox 1)
- GADL1 (GAD like acidic amino acid decarboxylase 1)
- BFSP2 (beaded filament structural protein 2)
- ERC2 (ELKS/RAB6-interacting/CAST family member 2)
- NPAS3 (neuronal PAS domain protein 3)

Gene set: venous insufficiency
A vein disease that is characterized by impaired flow of blood through the veins. (Human Disease Ontology, DOID_10128)
Link: http://jjwanglab.org/gwasdb/gwasdb2/gwasdb2/go_trait/HP:0005293
